PMC5982750 F5
Homo sapiens, Enrichr library PFOCR Pathways 2023

Study: PMC5982750
Set type: genes read from a pathway figure of a published paper
Resource: https://pfocr.wikipathways.org/

Genes (9):
ABCB1A, CYP2C29, CYP2C38, CYP2C39, CYP3A11, CYP3A16, CYP3A41A, CYP3A41B, CYP3A44
